Organism: Mus musculus
Source: Gene Ontology annotations
Aspect: biological process
Evidence codes: IDA direct assay; IEA electronic annotation; IMP mutant phenotype; ISO sequence orthology; NAS non-traceable author statement

Genes annotated directly (12):
- Abcg2 (ATP binding cassette subfamily G member 2 (Junior blood group)): acts upstream of or within, IDA PMID:26465636
- Ager (advanced glycosylation end product-specific receptor): involved in, IEA; ISO
- Flvcr2 (feline leukemia virus subgroup C cellular receptor 2): acts upstream of or within, IMP (has input choline) PMID:38693257 | acts upstream of or within positive effect, IMP PMID:38693257 | involved in, IDA PMID:38302740; IDA PMID:38693257
- Lrp1 (low density lipoprotein receptor-related protein 1): involved in, IMP (occurs in brain microvascular endothelial cell) PMID:20630619; IMP (occurs in brain microvascular endothelial cell; has input UniProtKB:P05067) PMID:26619118
- Slc16a2 (solute carrier family 16 (monocarboxylic acid transporters), member 2): involved in, IEA; ISO
- Slc1a5 (solute carrier family 1 (neutral amino acid transporter), member 5): involved in, IDA PMID:14622120
- Slc22a1 (solute carrier family 22 (organic cation transporter), member 1): involved in, NAS (has input 1-methyl-4-phenyl-1,2,3,6-tetrahydropyridine; part of cellular detoxification) PMID:20477935
- Slc22a2 (solute carrier family 22 (organic cation transporter), member 2): involved in, NAS (has input 1-methyl-4-phenyl-1,2,3,6-tetrahydropyridine; part of cellular detoxification) PMID:20477935
- Slc22a5 (solute carrier family 22 (organic cation transporter), member 5): involved in, IMP (has input O-acetyl-L-carnitine; part of (R)-carnitine transmembrane transport) PMID:14595704
- Slc2a1 (solute carrier family 2 (facilitated glucose transporter), member 1): acts upstream of or within, ISO | involved in, ISO
- Slc5a1 (solute carrier family 5 (sodium/glucose cotransporter), member 1): involved in, ISO
- Slc5a6 (solute carrier family 5 (sodium-dependent vitamin transporter), member 6): involved in, IEA; ISO

Further genes annotated to more specific terms (10):
Abcb1a Abcb1b Abcc1 Abcc2 Abcg3 Cd36 Fabp5 Mfsd2a Slc27a1 Slc27a4

GO term: transport across blood-brain barrier
The directed movement of substances (e.g. macromolecules, small molecules, ions) through the blood-brain barrier.
Identifier: GO:0150104
Synonyms: transport across BBB; transport across blood brain barrier
Parent terms: is a vascular transport
Child terms with annotated genes: lipid transport across blood-brain barrier (5); xenobiotic transport across blood-brain barrier (6)
